# MTERF1 (mitochondrial transcription termination factor 1)

Organism: Homo sapiens
Source: ChEA3 tissue library, hematopoietic
Content: genes co-expressed with the factor in samples of this tissue

Co-expressed genes (300):
RP11-41L14.1, POU5F1P7, AP3B2, RP11-366M4.18, MTND4LP20, AC093084.1, RP13-77O11.12, VN1R28P, ACTRT2, IGLJ5, OR8D2, RP11-753C18.8, KLK8, KRTAP10-13P, LARP7P4, RP11-448K10.1, RP11-402P6.9, RPS28P1, OR5BN2P, RP11-710E1.1, RP11-402P6.15, HOXD11, AP001425.14, EPHX4, RP11-268G12.2,
RBMXP2, DLGAP2, NDUFB9P1, RP11-408E5.4, CDADC1, LINC02914, ITPRID1, TMPRSS15, SKINT1L, ZNF277, CYP46A1, CCDC140, RBM22P13, PCMTD1P3, TRAV36DV7, RARB, APLP1, ELOA3DP, NOPCHAP1, RP11-511B7.1, NNAT, RP11-338O1.3, RP11-123J14.1, ZNF736P2Y, CEACAM16,
ZNF471, RP11-718B12.1, ZNF705A, DDX3P3, RP11-340C20.3, PMP2, RP11-184C23.4, OR52K2, RP13-643D4.1, SPDYE1, RP11-707M1.9, RPAP2, SRIP2, RCC2P1, MTCO3P31, FAM228B, TAC1, PDLIM1P1, RPL21P50, TSPY13P, GGNBP2, ZNF571, OR2Y1, AOX1, RP11-583F24.7,
IMMP1LP2, CETN1, SFMBT1, EFCAB3, HMCN2, NPAS3, COMMD10, PNLIPRP1, RP5-878I13.2, CPXM2, CH17-64J14.4, TRIM4, NUTF2P4, MRPS5, RP11-536C10.3, CCDC90B, AC016694.2, RP11-521F1.1, RBMY2AP, RP3-378P9.1, RP3-422G23.3, MRPS5P4, RP11-638D14.1, HSPD1P21, RBMY2CP,
RBMY2DP, EYA2, OR52S1P, DNAJC19P3, RP11-468N14.5, RP11-332E19.1, AC005626.3, OR5M7P, CDRT15P5, RP11-52M17.1, OR10S1, OR2A25, KRTAP3-2, SLC25A51P1, RP11-79J24.1, COX5BP8, FRRS1L, TOMM22P2, RP11-402P6.13, RP11-642E20.3, MTCO3P1, FAM181A, HMGN2P18, RP13-526J3.1, RP11-339A11.3,
OR2W5, RP1-85D24.3, CYCTP, CTD-2218K11.3, RP11-332P22.2, CIBAR2, KLHL41, SPDYE21, POM121L4P, RP11-101E5.7, HSPE1P13, ADAMTSL3, GTF2A1L, RP5-984P4.1, CALHM5, SMIM12P1, OR5G5P, IGHVII-30-1, RP11-15P13.1, FRK, RP11-638L3.2, RBMXP4, STOML1, IGHVII-30-43, OR5H8,
RAX, OR2I1, NSUN5P1, TFAP2D, ADAD1P2, AC008265.2, HYDIN, REG3A, SIGLEC20P, ZNF670-ZNF695, FOXP1, AK6P2, MIPOL1, SYTL2, RP11-64C12.7, CCDC30, RGSL1, TRGVB, CCNG1P1, AOPEP, RPL9P31, RP11-322L17.1, SPTLC3, CTD-2200P10.1, HSD17B1,
OR5H7P, INTU, SRIP3, RP11-718L23.1, KIAA1328, HAUS8, TMEM212, TRDN, KIF6, SMARCE1P2, ENPP7P8, PHB1P17, RP11-533K9.3, TNFRSF19, ZNF705D, CCL20, RP1-85D24.2, AKR1B15, KRT76, LRRC34P1, AMN1, ABCA9, PDE6A, PECR, RGS8,
TMEM145, PACRG, TFPI, ZBTB8B, CCDC13, MILR1, GGT2P, SPANXN2, ADGRE1, FBXO15, TXNDC2, SPATA31C1, SLC22A25, CHST12, NCKAP1, ZNF519, DEFA10P, SYNPR, BTBD16, UGT3A1, TANC2, RP6-159A1.2, RP11-618I10.2, CYP3A5, MYF5,
GUCY2C, ZSWIM5P2, RP11-1281K21.9, NUBPL, C3orf22, DEPDC1B, RP11-325O24.2, RP11-119H12.3, PIGFP1, RPUSD4, PMS1, ELOC, KIF2B, RDH16, SERPINA10, CABS1, ZNF37A, RP11-534I8.1, SNRPCP2, ENPP7P4, RAB11FIP4, RP1-85D24.1, ZNF429, SLFN12L, AC126365.1,
C12orf60, ASB3, HOXB7, TSPAN19, RP11-670N15.2, RP11-173M1.3, SRARP, MTCO2P31, C4orf17, SYT5, NBPF15, MARK2P6, GSDMA, STMP1, RPP14, ARHGAP42P3, WDR97, AGAP10P, RP11-241F15.5, CYP4F11, CMC2, SPDYE6, RP11-289K10.1, CFAP69, KIR3DX1,
CES5A, REXO1L2P, GP2, RP11-366M4.17, ERAP1, ATP6V1G3, OR4C49P, DAZ4, NR1I3, LHCGR, KCNV1, PLOD3, RARRES2P6, FGD4, RP11-121C6.4, OR8F1P, NXN, ZSWIM7, NALCN, CIZ1, RP11-89A16.1, CDHR4, ZFAT, ARB2BP, LMNTD1
